PD232837
Homo sapiens, Probes & Drugs

Targets (5):
- CYP2C19 (cytochrome P450 family 2 subfamily C member 19): biochemical pActivity 6.1
- CYP3A4 (cytochrome P450 family 3 subfamily A member 4): biochemical pActivity 5.25
- CYP1A2 (cytochrome P450 family 1 subfamily A member 2): biochemical pActivity 4.8
- CYP2D6 (cytochrome P450 family 2 subfamily D member 6 (gene/pseudogene)): biochemical pActivity 5.55
- CYP2C9 (cytochrome P450 family 2 subfamily C member 9): biochemical pActivity 6.4
